microRNA set: Myef2
Species: Mus musculus
Database: miEAA, NPInter mature

microRNAs (5):
- mmu-miR-1b-5p
- mmu-miR-214-3p
- mmu-miR-374b-3p
- mmu-miR-664-3p
- mmu-miR-681
